sphingosine-1-phosphate receptor signaling pathway
Rattus norvegicus, Gene Ontology annotations

A G protein-coupled receptor signaling pathway initiated by sphingosine-1-phosphate binding to its receptor on the surface of a cell, and ending with the regulation of a downstream cellular process, e.g. transcription.

Identifier: GO:0003376
Synonyms: S1P receptor signaling pathway; S1P-activated G-protein coupled receptor signaling pathway; S1P-activated GPCR signaling pathway; S1P-stimulated signal transduction pathway
Parent terms: is a G protein-coupled receptor signaling pathway; is a sphingolipid mediated signaling pathway
Aspect: biological process
Evidence codes: IBA biological aspect of ancestor; IEA electronic annotation; ISO sequence orthology; ISS sequence or structural similarity

Genes annotated directly (4):
- S1pr2 (sphingosine-1-phosphate receptor 2): involved in, IBA; ISO
- S1pr4 (sphingosine-1-phosphate receptor 4): involved in, IEA; ISO
- S1pr1 (sphingosine-1-phosphate receptor 1): involved in, ISS; IBA; IEA; ISO
- Spns2 (SPNS lysolipid transporter 2, sphingosine-1-phosphate): acts upstream of or within, ISO | involved in, IBA; ISO

Genes annotated directly: involved in, ISO (6):
- Akt1 (AKT serine/threonine kinase 1)
- Ezr (ezrin)
- Mfsd2b (MFSD2 lysolipid transporter B, sphingolipid)
- Pik3cb (phosphatidylinositol-4,5-bisphosphate 3-kinase, catalytic subunit beta)
- Pik3cg (phosphatidylinositol-4,5-bisphosphate 3-kinase, catalytic subunit gamma)
- Rac1 (Rac family small GTPase 1)

Genes annotated directly: involved in, IEA (6):
Gpr3, S1pr5, Sphk1, Sphk2, Gpr6, S1pr3
